# PMC3806867-pone.0077232.s004.xlsx-VENNTURE Gene List UP-22

Organism: Homo sapiens
Source: Enrichr library Rummagene signatures
Set type: gene sets mined from supplementary tables of open-access papers
Resource: https://rummagene.com/

Labelled up (24):
- BIRC2 (baculoviral IAP repeat containing 2)
- CALM1 (calmodulin 1)
- CCNL1 (cyclin L1)
- CEBPG (CCAAT enhancer binding protein gamma)
- CRK (CRK proto-oncogene, adaptor protein)
- DNAJC28 (DnaJ heat shock protein family (Hsp40) member C28)
- FAM107B (family with sequence similarity 107 member B)
- GHITM (growth hormone inducible transmembrane protein)
- HSBP1 (heat shock factor binding protein 1)
- KLF6 (KLF transcription factor 6)
- LRRC1 (leucine rich repeat containing 1)
- NCK1 (NCK adaptor protein 1)
- PDE4C (phosphodiesterase 4C)
- RAB3IP (RAB3A interacting protein)
- RABGAP1 (RAB GTPase activating protein 1)
- RALA (RAS like proto-oncogene A)
- RBBP8 (RB binding protein 8, endonuclease)
- RND3 (Rho family GTPase 3)
- SIAH1 (siah E3 ubiquitin protein ligase 1)
- SPTY2D1 (SPT2 chromatin protein domain containing 1)
- SUZ12 (SUZ12 polycomb repressive complex 2 subunit)
- TCAF1 (TRPM8 channel associated factor 1)
- TMED5 (transmembrane p24 trafficking protein 5)
- ZRANB2 (zinc finger RANBP2-type containing 2)

Study: PMC3806867
